Compound: 3-acetyl-7-hydroxy-2H-chromen-2-one
Species: Homo sapiens
Database: DSigDB
Evidence: ChEMBL activity

Targets (2):
- S1PR1 (sphingosine-1-phosphate receptor 1): EC50 4140.0 nM
- S1PR4 (sphingosine-1-phosphate receptor 4): EC50 1880.0 nM
